# morphogenetic furrow

Organism: Drosophila melanogaster
Source: FlyBase phenotype annotations (phenotypic class, or the anatomical structure affected)

Genes whose perturbation gives this phenotype (3):
- ato (atonal): ato<1> (somatic clone) PMID:12479809
- sca (scabrous): sca<BP2> (somatic clone) PMID:12479809
- smo (smoothened): smo<3> (somatic clone) PMID:16904300
